Organism: Macaca mulatta
Source: Gene Ontology annotations
Aspect: molecular function
Evidence codes: IBA biological aspect of ancestor

Genes annotated directly (1):
- PRUNE1: enables, IBA

GO term: exopolyphosphatase activity
Catalysis of the reaction: polyphosphate(n) + H2O = polyphosphate(n-1) + phosphate.
Identifier: GO:0004309
Parent terms: is a pyrophosphatase activity
